Aldehyde oxidase (AOX1)
Therapeutic Target Database, successful target

Gene: AOX1
Synonyms: AOX1
Class: Aldehyde/oxo donor oxidoreductase
EC number: EC 1.2.3.1
Function: Oxidase with broad substrate specificity, oxidizing aromatic azaheterocycles, such as N1-methylnicotinamide and N- methylphthalazinium, as well as aldehydes, such as benzaldehyde, retinal, pyridoxal, and vanillin. Plays a key role in the metabolism of xenobiotics and drugs containing aromatic azaheterocyclic substituents. Participates in the bioactivation of prodrugs such as famciclovir, catalyzing the oxidation step from 6-deoxypenciclovir topenciclovir, which is a potent antiviral agent. Is probably involved in the regulation of reactive oxygen species homeostasis. May be a prominent source of superoxide generation via the one-electron reduction of molecular oxygen. Also may catalyze nitric oxide (NO) production via the reduction of nitrite to NO with NADH or aldehyde as electron donor. May play a role in adipogenesis.

Drugs by highest clinical status
Approved: Isovanillin (inhibitor); Menadione (inhibitor)
